Elevation of cytosolic Ca2+ levels
Homo sapiens, miEAA, miRPathDB Reactome mature

microRNAs (1):
hsa-miR-6735-3p
